Organism: Homo sapiens
Source: miEAA, NPInter precursor

microRNAs (2):
hsa-mir-107 hsa-mir-6838

microRNA set: RP4-769N13.6
